Transcription factor: ZNF227 (zinc finger protein 227)
Species: Homo sapiens
Database: ChEA3 tissue library, urinary
Content: genes co-expressed with the factor in samples of this tissue

Co-expressed genes (300):
ZNF45, ZNF155, ZNF221, ZNF711, KLHL15, RFX6, AC005307.3, TASOR2, ZFP30, ZNF226, ZNF607, FBXL21P, RIF1, ADGRV1, TRMT11, NUP155, IRS4, MDN1, TBX18, SACS, ADAMTS20, BRCA2, ZNF529, UBA2, FANCM,
ZNF30, VWDE, ZDBF2, DPY19L3, RLIM, NUP58, YTHDC2, CCNT1, RTTN, BRIP1, RFC3, XPO4, RBM15, PDCD11, PHIP, LONRF2, GPR151, NCR3LG1, ZNF420, ZNF181, COCH, RNGTT, NOL4, ZNF507, SYT9,
USP32P2, RANBP2, DOP1A, ZNF224, SLF1, FANCB, ZNF146, MTMR7, MED12L, ZNF8-ERVK3-1, ZNF594, ASCC3, KNTC1, MRPS30, SCML1, ZNF569, FAM184A, RP11-313C15.2, EIF4A1, USP45, EPHA7, MACF1, EDRF1, CHD8, ZNF461,
ANAPC1, PRKDC, CHD1, ZNF234, EFL1P1, TRIM9, SRSF1, PARPBP, PANK3, DCP2, KRR1, KNL1, SRSF2, TPP2, RP6-24A23.6, DGKE, TMPO, CEP295, PRPF39, RP11-1152B5.1, TCERG1, GPR63, FRMPD4, ZNF222, CENPF,
ZNF260, POLA1, UBE3D, CCDC144BP, WDR33, SASS6, GTF3C3, LIG3, FAT3, USP9X, CREBZF, KIF20B, BLM, FANCD2, PMCH, ATAD2, CEP83, NR2C1, SLFN11, ZNF543, FAXC, APC, ZNF283, ZNF780B, ZNF678,
RBM22P4, TLX1, ASPM, MAP3K7, CPLANE1, PRP4K, TMEM170B, PHB2, PTCD3, CHML, CEP350, METTL3, DICER1, ICE1, KBTBD6, SYCP2L, SLC30A10, DST, SUV39H2, NSD1, NOC3L, NOL11, HELLS, ERI2, ZBTB24,
MMS22L, HAUS1P3, RP11-673D15.9, RP11-746P2.3, ALG10B, PHF3, TUBE1, G2E3, DUTP2, BEND4, TXNDC16, THOC1, ZSCAN12, ZNF567, WDR36, RAD1, RAD18, RANBP17, DDX3X, UTP20, ALMS1, NAA25, SKIC3, GREB1L, DNA2,
TEX15, FZD3, ZNF749, RP11-564D11.3, TICRR, ZNF180, VWC2L, CCDC138, PM20D2, TAS2R15P, KCNG3, MPHOSPH9, CCSAP, ZNF573, ATP11C, LSM11, NOP56, GEN1, PAX3, MTX3, SLC35F1, MCOLN3, BTAF1, ZNF235, KIF23,
CTC-471F3.5, FANCI, AL133244.1, MCM9, URI1, TAF2, SOCS4, FIGNL1, RP11-478B11.2, CPAP, TARBP1, SRSF10, SMCHD1, TNPO1, ZBTB33, CTNNB1, AARS2, NPTX1, TAS2R14, DDX55, NEDD1, ZNF460, REV3L, OVOL3, RABEP1,
ZNF207, HEATR6, FAM169A, MSH6, INTS2, ZNF780A, ZUP1, LEMD3, ABCB10, PCDH7, SLC16A14, POLQ, ATG2B, MKI67, POLR3E, DZIP1, WDR75, ZNF451, XPO5, BCLAF1, CTC-455F18.3, RP11-22B23.1, HELZ, KIAA1586, ZNF530,
TTK, KDM5A, TAS2R64P, SMAD5, G3BP1, SAT1, SAMM50P1, EYA4, SDHAP3, ZNF510, CEP57L1, CCP110, CAND1, USP37, FAM135A, EME1, SMG8, NUP133, PRKD3, ZYG11A, PRPF40A, ZNF112, NDUFB11P1, ETNK1, NHLRC2,
SELENOI, CDK1, KPNB1, FIRRM, ZNF887P, CCDC18, CHRFAM7A, TOP3A, SGTB, SCAND3P1, CEP192, ZNF790, RP11-315D16.2, GTF3C1, RPS15AP11, ARL5B, ZNF614, HEATR1, ZGRF1, RBAK, MYBBP1A, ATAD5, GNAL, CCNC, SIX4
